Relations of Homo sapiens CELF2 in MSigDB transcription factor motif sets, through Pathway Commons

CELF2 has its expression controlled by ATF2; CEBPG; CUX1; HLF; LHX3; POU2F1; POU6F1; PRRX2; TEF; VSX1.